# lung

Organism: Mus musculus
Source: TISSUES (Jensen lab), knowledge channel; confidence from 1 to 5
Aspect: BrendaTissueOBO

One of the usually paired compound saccular thoracic organs that constitute the basic respiratory organ of air-breathing vertebrates.

Genes annotated directly: confidence 4, UniProtKB-RC (2747):
2310022B05Rik, 2700049A03Rik, 4833439L19Rik, 4931414P19Rik, A1bg, AA986860, Aagab, Aatf, Abca3, Abca5, Abca6, Abca7, Abca8a, Abca8b, Abca9, Abcb10, Abcb1a, Abcc3, Abcc5, Abcd1, Abcd4, Abcg3, Abhd16a, Abhd17c, Abhd2,
Abhd4, Abhd6, Abl2, Ablim3, Abr, Abraxas2, Acacb, Acd, Ackr3, Acot1, Acot11, Acot2, Acot7, Acoxl, Acp2, Acsl5, Acsm1, Acss3, Actl6a, Actn2, Actr10, Acvr1c, Acvrl1, Acy1, Ada,
Adam15, Adam17, Adam28, Adam9, Adck1, Adcy8, Add2, Adgra2, Adgre5, Adgrf5, Adgrg1, Adgrg2, Adgrg6, Adgrl1, Adgrl2, Adgrl3, Adipoq, Adissp, Adnp, Ado, Adprh, Adprm, Adss1, Aebp2, Afap1l1,
Aff3, Aftph, Agap2, Agap3, Ager, Agfg2, Ago1, Agpat1, Agpat2, Agpat4, Agr2, Agt, Agtrap, Ahcyl1, Ahsa2, AI467606, Aida, Aifm2, Aip, Akap10, Akap5, Akirin2, Akna, Akr1b8, Akr1c13,
Akr1c6, Akt1s1, Alcam, Aldh18a1, Aldh1a2, Aldh1a7, Aldh1b1, Aldh3a1, Aldh3b1, Alkbh3, Alkbh5, Alox12, Alox15, Alox5, Alox5ap, Alpk3, Amfr, Amigo1, Amot, Amotl1, Ampd3, Amph, Amy2a2, Amy2a3, Amy2a4,
Amy2a5, Anapc2, Anapc5, Ank1, Ank3, Ankle2, Ankrd11, Ankrd13a, Ankrd2, Ankrd27, Ankrd46, Anln, Ano1, Ano6, Antkmt, Antxr1, Antxr2, Anxa8, Aox1, Aox3, Ap1g2, Ap1m2, Ap1s3, Ap3m1, Ap3s2,
Ap4b1, Ap4e1, Apaf1, Apbb1, Apbb1ip, Apbb2, Apc, Aplp2, Apoa2, Apoa5, Apobec2, Apobr, Apoc4, Apom, App, Appl2, Aqp5, Aqr, Araf, Arap3, Arf1, Arf2, Arf5, Arfgap2, Arfgef3,
Arfip2, Arg1, Arhgap11a, Arhgap15, Arhgap18, Arhgap21, Arhgap22, Arhgap24, Arhgap25, Arhgap27, Arhgap29, Arhgap30, Arhgap44, Arhgap45, Arhgap5, Arhgap6, Arhgef10, Arhgef16, Arhgef18, Arhgef28, Arhgef5, Arid1b, Arid3a, Arid4b, Arid5a,
Arih2, Ark2n, Arl13b, Arl15, Arl2bp, Arl8a, Armh3, Arpc1a, Arpc5l, Arpin, Arpp19, Arpp21, Arrb1, Arrdc1, Arsa, Art3, Art4, Arxes1, Arxes2, Asap2, Asns, Aspscr1, Asrgl1, Asxl2, Atad1,
Atad3a, Atad5, Atg16l1, Atg5, Atp10a, Atp11a, Atp1a2, Atp2a1, Atp2a3, Atp5if1, Atp5mf, Atp6v0a1, Atp6v0c, Atp7a, Atp8a1, Atp9a, Atpaf1, Atr, Atxn1, Atxn1l, Atxn3, Avl9, AW549877, Axl, Azgp1,
B4galt2, Babam1, Bacc1, Bach2, Bag1, Bag2, Bag5, Bahd1, Baiap2l1, Bak1, Banf1, Batf, Baz1a, Baz2a, Bbx, BC017158, Bcap29, Bcar1, Bcar3, Bcas2, Bccip, Bche, Bckdk, Bcl11b, Bcl2,
Bcl2l11, Bcl2l2, Bcl6, Bcl7b, Bcl9, Bclaf3, Bcor, Bcr, Bdh1, Becn1, Bicc1, Bicd2, Bid, Bin2, Bltp1, Bltp2, Bmp2k, Bmpr2, Bnip1, Bnip3l, Bop1, Borcs5, Bpifa2, Bpifb1, Bpnt2,
Brca1, Brd8, Brd9, Brf1, Brox, Brpf1, Brwd1, Brwd3, Bscl2, Bst2, Btd, Btg1, Bud13, Bysl, Bzw1, Bzw2, C2cd2, C2cd2l, C2cd5, C8g, C9, Ca14, Ca4, Ca8, Caap1,
Cab39, Cab39l, Cacna1c, Cacna1d, Cacna1s, Cacna2d1, Cacnb1, Cactin, Cadm1, Calcoco1, Calcrl, Camk2a, Camk4, Camkk1, Camkk2, Camp, Camsap1, Camsap2, Camsap3, Capn10, Capn5, Card11, Card19, Carmil1, Carmil2,
Cask, Casp7, Casp8, Casq1, Casq2, Cass4, Cav3, Cavin4, Cbfb, Cbl, Cbr3, Cby1, Cc2d1a, Ccdc134, Ccdc186, Ccdc39, Ccdc50, Ccdc8, Ccdc88b, Ccdc91, Ccdc97, Ccl11, Ccm2, Ccn5, Ccnd2,
Ccndbp1, Ccnt2, Ccz1, Cd109, Cd163, Cd200, Cd207, Cd248, Cd34, Cd38, Cd44, Cd47, Cd5, Cd63, Cd74, Cd79b, Cd82, Cd9, Cd93, Cd99l2, Cdc123, Cdc16, Cdc23, Cdc25b, Cdc26,
Cdc42bpa, Cdc42bpg, Cdc42ep3, Cdc42se1, Cdc42se2, Cdca3, Cdca7, Cdca8, Cdh1, Cdh11, Cdh13, Cdh2, Cdh5, Cdip1, Cdipt, Cdk1, Cdk10, Cdk16, Cdk2, Cdk4, Cdk5, Cdk5rap2, Cdk6, Cdk7, Cdkl3,
Cdkl5, Cdkn1b, Cdkn2aip, Cdo1, Cdr2l, Cdyl, Cebpb, Cebpd, Cebpz, Cel, Cela1, Cela2a, Celf2, Cemip2, Cenpu, Cenpv, Cep120, Cep131, Cep135, Cep162, Cep170, Cep350, Cep41, Cep55, Cep76,
Cep97, Cept1, Cetn2, Cetn3, Cfap20, Cfap298, Cfd, Cfi, Cftr, Cggbp1, Cgn, Chd1, Chi3l1, Chia1, Chil3, Chm, Chmp2a, Chmp2b, Chmp7, Chpt1, Chrac1, Ciao1, Cib1, Cirsr, Ckap2,
Ckm, Ckmt1, Ckmt2, Clasrp, Clcc1, Cldn15, Cldn18, Cldn5, Cldn7, Clec14a, Clec16a, Clec1a, Clec2d, Clic3, Clic5, Clip4, Clk1, Clk2, Clk4, Clns1a, Clspn, Clstn1, Cltb, Cmklr1, Cmtm4,
Cmya5, Cnksr2, Cnksr3, Cnn1, Cnn2, Cnnm3, Cnot10, Cnot11, Cnot3, Cnot4, Cnot7, Cnst, Cntln, Cntrl, Coa3, Cobl, Cog1, Cog4, Cog6, Cog7, Cog8, Col4a1, Col4a2, Col6a1, Col6a2,
Colec12, Commd1, Commd10, Commd7, Commd9, Cops7b, Copz2, Coro1a, Cox4i2, Cox7a1, Cpa1, Cpm, Cpn1, Cpox, Cpped1, Cpsf2, Cpsf3, Cpsf6, Cpsf7, Cpt1a, Cpt1b, Cptp, Cr1l, Crabp1, Cracd,
Cradd, Crebbp, Creld1, Creld2, Crip1, Crlf3, Crnkl1, Crocc, Crp, Crtap, Crtc1, Crtc3, Cryab, Crybg3, Cryl1, Crym, Cryzl1, Csad, Csf2, Csk, Csnk1a1, Csnk1d, Cspp1, Csrp2, Csrp3,
Cstf3, Ctbp2, Ctdp1, Ctdspl2, Ctnna3, Ctnnd2, Ctrb1, Ctsc, Ctsh, Ctss, Cttnbp2, Cttnbp2nl, Cux1, Cwf19l1, Cxcl14, Cxcl15, Cyba, Cybb, Cybc1, Cyfip2, Cygb, Cyp1a1, Cyp20a1, Cyp2b10, Cyp2f2,
Cyp2s1, Cyp39a1, Cyp4b1, Cyria, Cys1, Cysltr2, Cyth3, Cytip, Cyyr1, Daam1, Daam2, Dach1, Dact3, Dapk1, Daxx, Dbndd2, Dbr1, Dbt, Dcaf1, Dcaf10, Dcaf5, Dcaf7, Dcbld2, Dchs1, Dck,
Dclre1c, Dctn5, Dctn6, Dctpp1, Dcun1d2, Dcun1d5, Ddah1, Ddrgk1, Ddx19a, Ddx24, Ddx27, Ddx3x, Ddx55, Deaf1, Def8, Defb7, Defb8, Degs1, Dennd10, Dennd1a, Dennd1b, Dennd1c, Dennd2a, Dennd2b, Dennd3,
Dennd5a, Dennd6a, Depp1, Deptor, Dera, Derl1, Derpc, Dffa, Dgka, Dhcr24, Dhfr, Dhrs13, Dhrs3, Dhrsx, Dhx32, Dicer1, Dip2a, Dlc1, Dlgap4, Dlgap5, Dmtn, Dmwd, Dnaaf10, Dnaaf5, Dnah5,
Dnaja4, Dnajb1, Dnajb11, Dnajb2, Dnajb6, Dnajc1, Dnajc10, Dnajc19, Dnajc2, Dnajc6, Dnajc9, Dnal1, Dnm1, Dnm3, Dnmbp, Dntt, Dnttip2, Doc2g, Dock10, Dock11, Dock2, Dock4, Dock5, Dock8, Dohh,
Dok1, Dop1a, Dop1b, Dpep1, Dpm1, Dpm3, Dpp8, Dpp9, Dpt, Dpysl4, Dpysl5, Dr1, Drap1, Drg1, Dtl, Dtna, Dtnbp1, Dtx3l, Dtymk, Dusp22, Dusp23, Dym, Dync2h1, Dync2i2, Dynll1,
Dynlrb1, Dynlt4, Dyrk1a, E2f4, Eaf1, Ebp, Ece1, Ecm1, Edem3, Edrf1, Eed, Eef1a2, Eef1akmt1, Eef1akmt2, Eef2k, Eefsec, Efemp1, Efnb1, Efnb2, Efs, Egflam, Egln1, Ehbp1, Ehbp1l1, Ehhadh,
Ehmt2, Eif2a, Eif2ak2, Eif2ak3, Eif2ak4, Eif2b1, Eif2b2, Eif2d, Eif2s3y, Eif4e, Eif4e3, Eif4enif1, Eif4g3, Eipr1, Elapor1, Elf2, Elf4, Elf5, Elmo1, Elmo3, Eln, Eloa, Elovl1, Emb, Eme1,
Emg1, Emilin1, Eml1, Eml4, Emsy, Enah, Endod1, Eng, Engase, Eno3, Enoph1, Enpep, Enpp3, Enpp4, Enpp5, Ensa, Entpd2, Entpd5, Entr1, Eogt, Ep300, Ep400, Epb41l5, Epb42, Epc1,
Epcam, Epdr1, Epg5, Epha1, Epha2, Ephb4, Ephx1, Epn3, Eps8, Eps8l1, Eps8l2, Erbb2, Ercc6l, Erg, Ergic2, Erh, Erhrt-ps, Eri3, Erlin1, Ero1a, Ets1, Ets2, Etv4, Etv6, Eva1b,
Evi2, Evi2b, Evpl, Exoc3, Exoc3l4, Exoc5, Exoc6b, Exoc7, Exosc1, Exosc10, Exosc3, Exosc4, Exosc5, Exosc6, Exosc7, Extl3, Eya3, Ezh2, F10, F12, F5, F8a, Faah, Fabp1, Fam110b,
Fam120b, Fam120c, Fam162b, Fam193b, Fam3c, Fam53b, Fam53c, Fam76b, Fam98b, Farp2, Fars2, Fas, Fastkd2, Fat3, Fat4, Fblim1, Fbln5, Fbp2, Fbxl20, Fbxl5, Fbxo22, Fbxo28, Fbxo38, Fbxo42, Fbxo7,
Fbxo9, Fbxw8, Fcho1, Fcrla, Fdps, Fen1, Fgd5, Fgf1, Fgf10, Fgfr1op2, Fgfr3, Fhl3, Fip1l1, Fkbp10, Fkbp5, Fkbp9, Fli1, Flot1, Flot2, Flrt3, Fmnl1, Fmnl2, Fmnl3, Fmo1, Fmo2,
Fmo3, Fmo5, Fmr1, Fn3k, Fn3krp, Fnbp1, Fnbp1l, Fndc3a, Fndc3b, Focad, Folr1, Foxa2, Foxc2, Foxf1, Foxj3, Foxk2, Foxm1, Fra10ac1, Frmd4b, Frmd6, Frmd8, Frs2, Fto, Fus, Fyb1,
Fyn, Fyttd1, Fzr1, Gab1, Gab2, Gabarapl2, Gabpa, Galk2, Galns, Galt, Gap43, Gapdh, Gas2l1, Gas7, Gata3, Gata5, Gatd1, Gba1, Gba2, Gbp3, Gcat, Gcc1, Gcsam, Gde1, Gdpd1,
Get4, Gga2, Gga3, Ggct, Ggcx, Ggnbp2, Ggps1, Gigyf1, Gimap1, Gimap8, Gipc1, Gipc2, Gja1, Glb1, Glp1r, Gls2, Gm48551, Gmds, Gmfg, Gmppa, Gmpr, Gmpr2, Gnai1, Gnao1, Gnb4,
Gne, Gng2, Gng5, Gnl1, Gnl3, Gnpat, Gnpda2, Gns, Golga7, Golm1, Golph3, Golph3l, Gorasp1, Gosr1, Gosr2, Gp1ba, Gpatch2, Gpatch4, Gpbp1l1, Gpc4, Gpihbp1, Gpm6a, Gpr180, Gprc5a, Gpsm1,
Gpsm2, Gpx3, Gpx8, Gramd1a, Grap2, Grb14, Grk2, Grk5, Grk6, Grn, Gsdmd, Gsk3a, Gsta3, Gsta4, Gstm7, Gstp2, Gtf2a1, Gtf2b, Gtf2e2, Gtf2f2, Gtf2i, Gtpbp1, Gucy1a1, Gucy1b1, Gulp1,
Gusb, Gxylt1, Gyg1, Gypa, Gypc, Gys1, H13, H2-Aa, H2-Q10, Hace1, Hc, Hck, Hcls1, Hdac4, Hdac5, Hdac7, Heatr3, Heatr5b, Heg1, Hells, Helq, Helz, Helz2, Hemgn, Heph,
Herc4, Hexa, Hexim2, Hfe, Hgf, Hic1, Hid1, Hif3a, Higd1b, Hikeshi, Hip1, Hivep3, Hmcn1, Hmg20a, Hmga2, Hmgcs2, Hmmr, Hmox1, Hnrnpa3, Hnrnpdl, Hnrnpu, Hoga1, Homer3, Hook1, Hopx,
Hp, Hp1bp3, Hpf1, Hpgd, Hpn, Hps5, Hpse, Hrg, Hs1bp3, Hs2st1, Hsd17b11, Hsd17b12, Hsd17b7, Hspa13, Hspa14, Hspa1a, Hspa1l, Hspa2, Hspb2, Hspb6, Htatip2, Hycc1, Hypk, Ibtk, Icam1,
Icam2, Id2, Ifit1, Ifit2, Ifitm2, Ifnar2, Ifngr1, Ift122, Ift172, Ift20, Ift22, Ift25, Ift38, Iftap, Igf1r, Igfals, Igfbp7, Ighmbp2, Ikbip, Ikbkb, Ikbkg, Ikzf1, Ikzf2, Ikzf3, Il16,
Ilf2, Ilf3, Impdh1, Incenp, Inf2, Ing5, Inmt, Ino80, Ino80b, Inpp5b, Inpp5e, Inpp5f, Inpp5k, Ints10, Ints2, Ipo11, Ipo13, Ipo8, Irag1, Irag2, Irf2bp1, Irgm1, Irs1, Irs2, Irx1,
Irx3, Itch, Itga2, Itga2b, Itga3, Itga4, Itga7, Itga8, Itga9, Itgal, Itgam, Itgax, Itgb1bp1, Itgb2, Itgb3, Itgb4, Itgb5, Itgb6, Itm2b, Itpkc, Itsn2, Ivns1abp, Iyd, Jade3, Jak2,
Jakmip1, Jam3, Jmy, Josd2, Jph2, Jpt1, Jpt2, Jsrp1, Jun, Junb, Kalrn, Kank4, Kansl1, Kansl3, Kcnh2, Kcnj3, Kcnk7, Kcnq5, Kcnrg, Kctd10, Kctd21, Kctd5, Kctd8, Kdelr2, Kdm2a,
Kdm3a, Kdm3b, Kdm5a, Kdm6a, Kdr, Kdsr, Keap1, Kel, Khdrbs1, Kif13a, Kif21b, Kif23, Kif3a, Kif3b, Kif4, Kif7, Kirrel1, Kit, Klc1, Klc3, Klf13, Klf16, Klf3, Klf4, Klhdc1,
Klkb1, Klrb1c, Klri2, Kmt2a, Kmt2b, Kmt2c, Kmt2d, Kmt5b, Kpna2, Kpna2rt, Kpna6, Kpnb1, Kras, Krt14, Krt17, Krt18, Krt19, Krt6a, Krt7, Krt8, Krt82, Krtcap2, Ksr1, Kti12, L3hypdh,
L3mbtl3, Lad1, Lama3, Lama4, Lama5, Lamb2, Lamb3, Lamc2, Lamtor5, Lancl1, Laptm4a, Lat, Lbh, Lcat, Lck, Lclat1, Lcn2, Ldb1, Ldb3, Ldlrap1, Lemd2, Lemd3, Lgals3, Lgals3bp, Limd1,
Lime1, Limk1, Lims1, Lims2, Lin7c, Lipa, Lipf, Llgl1, Llgl2, Lmbrd1, Lmnb1, Lmtk2, Lonp2, Lpar2, Lpcat1, Lpcat3, Lpgat1, Lpin1, Lpin2, Lpxn, Lrch1, Lrch4, Lrmda, Lrp2, Lrp4,
Lrrc1, Lrrc47, Lrrc4b, Lrrc8a, Lrrc8c, Lrrc8d, Lrrk2, Lsm4, Lsm5, Lsmem1, Lss, Ltbp1, Ltbp2, Ltbp4, Ltf, Ltn1, Luc7l, Luc7l2, Luc7l3, Ly6a, Ly6g6e, Ly75, Lyn, Lyve1, Lyz1,
Lyz2, Lztr1, Maco1, Mad2l1, Madd, Mafk, Maged1, Magt1, Mak16, Maml1, Man1a2, Man1b1, Man2a2, Man2b1, Map2k6, Map3k1, Map3k11, Map3k15, Map3k2, Map3k4, Map3k5, Map3k6, Map4k1, Map4k2, Map4k3,
Map6, Map7, Mapk12, Mapk13, Mapk15, Mapkapk2, Marveld2, Mast2, Mast3, Mast4, Mat1a, Mb, Mb21d2, Mbd3, Mbl2, Mbnl1, Mboat2, Mboat7, Mbp, Mcf2l, Mcl1, Mcm10, Mcm3, Mcm4, Mcm5,
Mcmbp, Mcrip1, Mcrs1, Mcur1, Mdc1, Mdm2, Mea1, Meaf6, Mecom, Med12, Med13, Med14, Med20, Med23, Med26, Med28, Med30, Mef2a, Mef2c, Mef2d, Mertk, Mesd, Mettl13, Mettl16, Mettl25,
Mettl3, Mfap4, Mfge8, Mical1, Mid1ip1, Mif4gd, Mindy4, Mink1, Misp, Mki67, Mlf2, Mlst8, Mme, Mmp15, Mmp2, Mmrn2, Mms19, Mnat1, Mob2, Mocos, Mon1a, Mospd2, Mov10, Mpdz, Mphosph10,
Mphosph8, Mpo, Mpp1, Mpp2, Mpp7, Mras, Mrgbp, Mri1, Mrpl2, Mrpl3, Mrrf, Mrtfb, Ms4a1, Ms4a4d, Ms4a6d, Msl1, Msl3, Msrb3, mt-Cytb, Mtbp, Mtch1, Mtcl1, Mtcl2, Mtfr2, Mthfr,
Mtmr1, Mtmr12, Mtmr6, Mtmr9, Mtr, Mtrex, Mtss2, Mug2, Mustn1, Mvb12b, Mvk, Mxra8, Mybpc3, Myd88, Myef2, Myef2l, Myh14, Myl2, Myl3, Myl4, Myl7, Myl9, Mylk2, Mylpf, Myo10,
Myo1b, Myo1d, Myo1f, Myo5a, Myo5b, Myo9b, Myof, Myom1, Myot, Myoz2, Myoz3, Mypn, Myrip, Myzap, Mzt2, N4bp1, Naa20, Naa30, Naa35, Naaa, Naalad2, Nadk, Naf1, Naga, Nagk,
Napg, Napsa, Nat2, Nbeal2, Ncald, Ncapd3, Ncaph, Ncaph2, Ncbp2, Ncbp3, Nccrp1, Ncdn, Ncf2, Ncf4, Nck1, Nckap1l, Nckap5l, Ncoa1, Ncoa2, Ncoa5, Ncoa6, Ncoa7, Ndc1, Ndst1, Nebl,
Necap1, Nectin1, Nectin2, Nectin3, Nedd1, Nedd8, Nefm, Nek3, Nek4, Nek7, Neo1, Nfatc1, Nfatc2, Nfatc2ip, Nfatc3, Nfatc4, Nfkb1, Nfkb2, Nfkbia, Nfkbib, Nfya, Nfyc, Ngp, Nherf2, Nhp2,
Nhsl1, Nhsl2, Nhsl3, Nid2, Nifk, Nin, Nisch, Nktr, Nlk, Nmral1, Noc2l, Nod1, Nom1, Nono, Nop14, Nop2, Nopchap1, Nos1ap, Nos3, Nosip, Nostrin, Notch4, Npat, Npc1, Npepl1,
Npm1, Npnt, Npr1, Npr2, Npr3, Nptn, Nqo1, Nras, Nrbp2, Nrcam, Nrp2, Nsd1, Nsd2, Nsf, Nsrp1, Nt5c3b, Nt5e, Nthl1, Ntpcr, Nubp1, Nubp2, Nudcd1, Nudcd3, Nudt12, Nudt14,
Nudt16l1, Nudt3, Nudt9, Nuf2, Numb, Nup107, Nup188, Nup210, Nup214, Nup35, Nup54, Nup62, Nup88, Nup93, Nxf1, Nxn, Oard1, Obi1, Obscn, Ocln, Odf2, Ofd1, Oga, Ogg1, Ogn,
Os9, Osbpl2, Osbpl5, Osbpl6, Osbpl9, Ostc, Ostf1, Otog, Otud5, Otud6b, Ovca2, P2rx4, P2rx7, P3h1, P3h3, P4ha2, Pabir2, Pabpn1, Pacc1, Pacs2, Pacsin1, Pafah2, Pag1, Paip1, Paip2,
Pak4, Pals1, Pan2, Pan3, Papss1, Papss2, Pard3, Pard6b, Parg, Parp12, Parp14, Parp9, Parvb, Patj, Patl1, Pawr, Paxip1, Pbx2, Pbxip1, Pcbd2, Pcbp3, Pcdh12, Pcdh18, Pcid2, Pcif1,
Pcna, Pcolce, Pctp, Pcyox1l, Pdcd11, Pdcd4, Pdcl3, Pde3a, Pde4dip, Pde5a, Pde6d, Pde6h, Pde7b, Pde8b, Pdgfra, Pdgfrb, Pdia2, Pdk2, Pdk3, Pdlim2, Pdlim3, Pdlim4, Pdp1, Pdzd11, Pdzd8,
Peak1, Pecr, Pef1, Pex11b, Pex3, Pex6, Pfdn6, Pgam2, Pgghg, Pggt1b, Pglyrp1, Pgpep1, Phex, Phf12, Phf20, Phf8, Phka1, Phka2, Phlda3, Phlpp1, Phyhd1, Phykpl, Piezo1, Pigk, Pigv,
Pik3ap1, Pik3c2a, Pik3c3, Pik3ca, Pik3cb, Pik3r1, Pik3r5, Pikfyve, Pin1, Pin4, Pip4k2a, Pip4k2c, Pip4p1, Pip5k1b, Pir, Pithd1, Pitpnc1, Pitpnm1, Pkd2, Pklr, Pknox1, Pkp3, Pla2g12a, Pla2g15, Pla2g4a,
Pla2r1, Plac8, Plaur, Plbd1, Plbd2, Plcb1, Plce1, Plcg2, Plcl1, Plcl2, Pld4, Plek, Plekha1, Plekha2, Plekhm2, Plekhm3, Plekho2, Plgrkt, Plin2, Plin4, Plin5, Pllp, Pln, Plod1, Plod2,
Plp2, Plp2rt, Plpp1, Plpp5, Plpp6, Pls1, Plscr1, Plscr2, Pltp, Plvap, Plxna4, Plxnb1, Plxnc1, Pm20d1, Pmm1, Pnkp, Pnlip, Pnliprp1, Pnn, Pnpla6, Pofut1, Poglut1, Poglut2, Pogz, Pola1,
Pola2, Pold1, Poldip3, Polr2d, Polr2e, Polr3b, Pomp, Pon1, Pon2, Postn, Pou2f1, Ppcdc, Pphln1, Ppie, Ppig, Ppih, Ppihl, Ppil1, Ppil4, Ppip5k1, Ppl, Ppm1h, Ppm1l, Ppp1ca, Ppp1r11,
Ppp1r12c, Ppp1r13b, Ppp1r14c, Ppp1r15b, Ppp1r16b, Ppp1r18, Ppp1r1a, Ppp1r1b, Ppp1r37, Ppp1r3a, Ppp1r9b, Ppp2cb, Ppp2r1b, Ppp3ca, Ppp3cb, Ppp4c, Ppp4r1, Ppp4r2, Ppp4r3b, Ppp4r4, Ppp6c, Ppp6r2, Ppwd1, Praf2, Pram1,
Prcp, Prdm10, Prdm15, Preb, Prelp, Prex1, Prex2, Prickle1, Prickle2, Prkar1b, Prkcb, Prkcd, Prkci, Prkcq, Prkcz, Prkd3, Prkg2, Prkrip1, Prkx, Prmt3, Procr, Prodh, Prom1, Proser3, Prpf3,
Prpf31, Prpf6, Prpsap2, Prr5, Prr5l, Prrc2b, Prrc2c, Prss2, Prx, Psat1, Psen2, Psenen, Psmb11, Psmb9, Psmd9, Psme3ip1, Pspc1, Ptbp3, Ptdss1, Pten, Ptges, Ptgfrn, Ptgis, Ptgr1, Ptgs1,
Ptk2b, Ptk7, Ptp4a2, Ptpmt1, Ptpn1, Ptpn12, Ptpn13, Ptpn14, Ptpn6, Ptpn7, Ptpn9, Ptprb, Ptprcap, Ptprd, Ptpre, Ptprf, Ptprg, Ptprj, Ptprm, Ptpru, Pum2, Purg, Pus1, Pvalb, Pwp1,
Pxk, Pxmp4, Pycard, Pycr2, Pygl, Qrich1, Rab23, Rab25, Rab27a, Rab27b, Rab28, Rab31, Rab32, Rab33b, Rab34, Rab3d, Rab3il1, Rabac1, Rabep2, Rabgap1l, Rabgef1, Rabggtb, Rabl3, Rac2, Rad21,
Rad51ap1, Radil, Rai1, Rai14, Ralgps2, Ramp2, Rap1gap, Rap2a, Rarres2, Rars1, Rasa2, Rasa3, Rasal3, Rasgrf2, Rasgrp2, Rassf2, Rassf5, Raver1, Rb1, Rbbp6, Rbbp7, Rbck1, Rbl1, Rbl2, Rbm12,
Rbm17, Rbm26, Rbm34, Rbm5, Rbms1, Rbms2, Rbmx2, Rbp1, Rbpms, Rbsn, Rc3h1, Rcc2, Rcn1, Rcn2, Rcor1, Rdh11, Reck, Reep2, Reep3, Reep4, Reep6, Reg1, Reg3g, Rela, Rem1,
Renbp, Resf1, Rfc3, Rfk, Rftn1, Rftn2, Rfx1, Rgcc, Rgl2, Rgl3, Rgs10, Rgs12, Rgs14, Rgs18, Rhbdd1, Rhbdf2, Rhob, Rhoc, Rhof, Rhpn2, Ric8b, Rif1, Rilpl1, Rin1, Rin2,
Rin3, Riok1, Ripk1, Ripor2, Rmdn2, Rmp64, Rnase4, Rnaseh2c, Rnf114, Rnf169, Rnf181, Rnf185, Rnf214, Rnf31, Rnf40, Rnf6, Ro60, Robo1, Robo2, Robo4, Ror1, Rpa1, Rpl22l1, Rpl26, Rpl34,
Rpl36, Rpl7a, Rprd1b, Rps6ka2, Rps6ka4, Rps6ka5, Rps6kb1, Rpusd2, Rraga, Rrm2, Rrn3, Rrp1, Rrp15, Rrp8, Rsph4a, Rspry1, Rsrp1, Rtf2, Rtkn, Rtkn2, Rtn1, Rtn2, Rubcn, Rufy1, Rundc1,
Runx1, Rybp, Ryr1, Ryr2, S100a13, S100a14, S100a16, S100a6, S100a8, S100a9, S1pr1, Saa4, Saal1, Sack1h, Sacs, Safb, Safb2, Samd14, Samd4, Samd4b, Samd9l, Sap30, Sart1, Sash3, Satb1,
Sav1, Saxo6, Saysd1, Sbno1, Scaf8, Scap, Scarb1, Scarf2, Scd1, Scel, Scfd2, Scgb1a1, Scgb3a2, Scly, Scn3b, Scrn1, Scyl3, Sdad1, Sdc1, Sdcbp, Sde2, Sdf2, Sdf2l1, Sdhaf1, Sdk1,
Sec11c, Sec14l2, Sec14l4, Sec61a1, Selenoh, Selenop, Selenos, Selplg, Sema4a, Senp6, Senp7, Septin1, Septin10, Septin5, Serhl, Serpina10, Serpina1d, Serpinb1a, Serpinb8, Serpind1, Serpinf1, Sestd1, Setd1b, Setd3, Setd5,
Setd7, Setdb1, Sf3a3, Sf3b5, Sfn, Sft2d1, Sft2d1rt, Sft2d2, Sftpa1, Sftpb, Sftpc, Sftpd, Sgcd, Sgce, Sgip1, Sgsm3, Sh2b3, Sh2d3c, Sh2d4a, Sh3bgr, Sh3bp1, Sh3bp5, Sh3d19, Sh3gl1, Sh3kbp1,
Sh3pxd2b, Sh3rf1, Shb, Shc1, She, Shoc2, Shroom3, Shroom4, Shtn1, Sigirr, Sike1, Sipa1, Sipa1l2, Sipa1l3, Sirpa, Sirt1, Sit1, Ski, Sla, Slamf6, Slc12a6, Slc12a9, Slc16a10, Slc1a3, Slc1a4,
Slc1a5, Slc23a2, Slc24a3, Slc25a13, Slc25a17, Slc25a24, Slc25a35, Slc25a40, Slc25a46, Slc27a3, Slc29a1, Slc2a1, Slc2a13, Slc2a4, Slc30a7, Slc33a1, Slc34a2, Slc35e1, Slc36a2, Slc39a4, Slc39a7, Slc43a3, Slc44a2, Slc4a2, Slc4a4,
Slc66a3, Slc6a14, Slc75a1, Slc8a1, Slco2a1, Slco3a1, Slco4c1, Slfn2, Slfn5, Slu7, Slx4, Smad2, Smad4, Smad6, Smagp, Smap1, Smap2, Smarca2, Smarca5, Smarcal1, Smarcc1, Smc2, Smc4, Smchd1, Smg5,
Smg9, Smim1, Smim13, Smpd2, Smpx, Sms, Smtnl1, Smug1, Smurf2, Snap29, Snap47, Sncg, Snf8, Snrk, Snrpa, Snrpa1, Snrpc, Snrpg, Snx15, Snx16, Snx19, Snx25, Snx7, Soat1, Socs1,
Socs3, Sod3, Son, Sorbs3, Sorcs2, Sorl1, Sp1, Sp110, Sp3, Spag1, Sparcl1, Spart, Spast, Spata13, Spata18, Spata6l, Spats2, Spcs3, Spdl1, Speg, Spg11, Spg21, Sphkap, Spice1, Spint2,
Spn, Spon1, Spp2, Spred1, Sprr1a, Spryd4, Spta1, Sptlc2, Sra1, Src, Srd5a3, Srek1ip1, Srl, Srms, Srr, Srsf1, Srsf2, Srsf6, Ss18, Ssbp3, Ssh3, St8sia4, Stag1, Stag2, Stam2,
Stard10, Stard13, Stard8, Stard9, Stat2, Stat6, Stbd1, Sting1, Stk10, Stk11, Stk16, Stk24, Stk25, Stk26, Stk4, Stn1, Ston1, Ston2, Stx11, Stx17, Stx1b, Stx2, Stx3, Stx5a, Stx7,
Stx8, Stxbp4, Stxbp6, Sugp1, Sult1a1, Sult1d1, Sumf2, Supt20, Susd2, Suv39h1, Suz12, Svep1, Swi5, Syde1, Syk, Sync, Syne1, Synm, Synpo2l, Sypl2, Sytl4, Tab1, Tab2, Tacc1, Taf12,
Taf3, Taf6, Taf7, Tamm41, Tanc2, Tango6, Tank, Taok1, Taok2, Tap1, Tap2, Tapbp, Tapt1, Tasor2, Tax1bp1, Tbc1d10a, Tbc1d10c, Tbc1d23, Tbc1d25, Tbc1d2b, Tbc1d8b, Tbcc, Tbce, Tbcel, Tbck,
Tbk1, Tbkbp1, Tbl1x, Tbpl1, Tbx2, Tbx3, Tbx4, Tbxa2r, Tbxas1, Tcaf2, Tcf12, Tcf15, Tcf20, Tcf3, Tcn2, Tdp1, Tdrd3, Tdrd7, Tek, Ten1, Tep1, Terf2, Terf2ip, Tespa1, Tex10,
Tfam, Tfdp1, Tfe3, Tfip11, Tgfbr2, Tgoln1, Tgtp1, Tgtp2, Thada, Thbd, Thbs1, Thbs3, Them6, Thoc2, Thsd1, Thtpa, Thy1, Tial1, Tiam1, Ticrr, Tie1, Timcc, Timm17a, Timp2, Timp3,
Tjp3, Tle3, Tlk2, Tm9sf2, Tm9sf3, Tmc8, Tmcc2, Tmcc3, Tmed1, Tmed3, Tmem100, Tmem115, Tmem119, Tmem123, Tmem128, Tmem131l, Tmem147, Tmem163, Tmem164, Tmem165, Tmem167, Tmem168, Tmem176b, Tmem19, Tmem204,
Tmem214, Tmem229b, Tmem245, Tmem259, Tmem263, Tmem35a, Tmem35b, Tmem38b, Tmem40, Tmem41b, Tmem50a, Tmem50b, Tmem59, Tmem63a, Tmem63b, Tmem65, Tmem68, Tmem87a, Tmem9b, Tmf1, Tmod3, Tmsb4x, Tmx4, Tnc, Tnfaip8,
Tnfaip8l2, Tnfsf13, Tnik, Tnnc1, Tnni1, Toe1, Tom1l1, Tom1l2, Tomm34, Tomm40, Top2a, Top3b, Topbp1, Topors, Tor1a, Tor1aip1, Tor1b, Tor3a, Tox4, Tpk1, Tpx2, Tra2b, Tradd, Traf3ip3, Traf4,
Tram1, Trappc5, Trappc6b, Trat1, Treml1, Trim16, Trim24, Trim25, Trim29, Trim33, Trim41, Trim44, Trim47, Trim56, Trim65, Trim72, Triobp, Trir, Trmt1, Trmt112, Trmt2a, Trp53bp2, Trpc6, Trpm4, Trpm7,
Trpv2, Tsc22d1, Tsen15, Tsg101, Tsnax, Tspan13, Tspan14, Tspan15, Tspan33, Tspan4, Tspan7, Tspan8, Tspan9, Tsr1, Tsr2, Tsr3, Ttc17, Ttc28, Ttc7, Ttf1, Ttl, Ttn, Ttyh3, Tuba8, Tubb1,
Tubb2b, Tubb4a, Tubg1, Tubgcp2, Tut4, Tut7, Txlng, Txndc5, Txnrd3, Tyk2, U2surp, Uaca, Uap1, Uap1l1, Uba2, Ubac1, Ubap2, Ube2a, Ube2b, Ube2e1, Ube2h, Ube2i, Ube2l6, Ube2q1, Ube2r2,
Ube2v2, Ube3b, Ubl7, Ubr3, Ubtf, Ubxn6, Uchl1, Ucp1, Uevld, Ufl1, Ugt1a6a, Ugt1a7c, Uhrf1, Uimc1, Unc119, Unc119b, Unc13b, Unc13d, Unc93b1, Unk, Upk3b, Upp1, Uprt, Uqcc1, Uqcc2,
Usp33, Usp34, Usp48, Usp54, Usp6nl, Uxt, Vamp2, Vamp5, Vamp7, Vamp8, Vav1, Vav2, Vav3, Vcam1, Vcan, Vegfd, Vkorc1, Vps11, Vps13b, Vps16, Vps26a, Vps26c, Vps29, Vps33a, Vps36,
Vps37b, Vps39, Vps41, Vps4a, Vps52, Vps8, Vrk3, Vsnl1, Vti1a, Vti1b, Vwf, Wac, Wapl, Wars2, Was, Washc1, Wasl, Wbp11, Wbp2, Wdhd1, Wdr12, Wdr13, Wdr24, Wdr26, Wdr3,
Wdr45b, Wdr48, Wdr5, Wdr62, Wdr70, Wdr75, Wdr82, Wdr90, Wdr91, Wfdc2, Wipf1, Wtap, Wwc1, Wwc2, Wwox, Wwtr1, Xirp1, Xpo6, Xpo7, Xrcc5, Xrcc6, Xrn1, Yeats2, Yes1, Yif1a,
Yipf4, Ypel5, Ythdc2, Zbed6, Zbtb1, Zbtb18, Zbtb35, Zbtb7a, Zc3h14, Zc3h3, Zc3hav1, Zc3hc1, Zcchc8, Zcrb1, Zeb2, Zfand2b, Zfhx3, Zfp148, Zfp185, Zfp207, Zfp329, Zfp574, Zfp592, Zfp593, Zfp62,
Zfp687, Zfp704, Zfp740, Zfp800, Zfp91, Zfpl1, Zfx, Zfyve1, Zfyve16, Zg16, Zhx1, Zhx2, Zhx3, Zmpste24, Zmym4, Znhit6, Znrf1, Zpr1, Zw10, Zwint, Zyg11b, Zyx

Further genes annotated to more specific terms (2):
Mup4 Cntn4

Identifier: BTO:0000763
Parent terms: is a respiratory system
Child terms with annotated genes: bronchoalveolar system (2)
